Organism: Bos taurus
Source: Gene Ontology annotations
Aspect: molecular function
Evidence codes: IEA electronic annotation; ISS sequence or structural similarity

Genes annotated directly (1):
- ATP2C1 (ATPase secretory pathway Ca2+ transporting 1): enables, ISS; IEA

GO term: P-type manganese transporter activity
Enables the transfer of a solute or solutes from one side of a membrane to the other according to the reaction: ATP + H2O + Mn2+(in) = ADP + H+ + Mn2+(out) + phosphate.
Identifier: GO:0140613
Parent terms: is a manganese ion transmembrane transporter activity; is a P-type ion transporter activity; is a ATPase-coupled monoatomic cation transmembrane transporter activity
